Organism: Homo sapiens
Source: Harmonizome dataset GO Biological Process Annotations 2015
Set type: biological process

Genes (11):
UMPS, DPYD, UPP2, CMPK1, UPRT, UCK1, UCK2, DHODH, UCKL1, CAD, UPP1

Gene set: ump metabolic process
The chemical reactions and pathways involving UMP, uridine monophosphate. (Gene Ontology, GO_0046049)
Link: http://amigo.geneontology.org/amigo/term/GO:0046049
